# gallbladder lamina propria

Organism: Mus musculus
Source: Alliance of Genome Resources curated wild-type expression
Aspect: anatomical structure

Genes expressed here (1):
- Axl (AXL receptor tyrosine kinase): (TS28, knock-in reporter)

Identifier: EMAPA:35371
Parent terms: is a lamina propria; part of gallbladder
